Organism: Homo sapiens
Source: ChEA3, Enrichr query co-occurrence library
Content: the 300 genes that most often appear with the factor in gene lists submitted for enrichment analysis

Co-occurring genes (297):
BCL11A, INTS6, NUAK1, FOXP1, ATP1B1, EGR1, MYH10, GABRB3, TCF7L2, KMT5B, SPAST, KDM5B, TNRC6B, KMT2E, TBL1XR1, ANK2, ARID1B, KMT2C, NCOA3, DYRK1A, DNMT3A, PTEN, P2RX5, SCN2A, SRCAP,
TRIO, ADNP, DIP2A, WDFY3, ANKRD11, ZNF266, RFX7, EP300, PRPF39, KDM6B, ERBIN, WAC, ASH1L, CUL3, POGZ, MED13L, COBL, RNASE12, CTNNB1, PXDN, AXL, PKN1, SETD5, CACNA2D3, CCSER1,
MBD5, CREBBP, NINL, RANBP17, POLR1B, SRRM2, NCKAP1, SPARCL1, PHF2, PSMD12, DSCAM, CHD2, MYO9B, KDM4B, IL17RA, KAT2B, SUCLG2, SPAG9, BHLHE40, HHAT, RGS2, ARHGAP5, SCARA3, ETFB, RNF146,
SMARCA4, FBXO11, NR3C2, JUP, TCF7L1, MYT1L, APH1A, GRIN2B, FGFR1, ZNF302, NFIB, PIK3R1, ZNF43, DPP3, JADE2, DOCK5, IRF2BPL, SERPINB8, THBS1, MTCL1, DDR2, ZNF177, KCNQ2, ZNF260, SLC6A1,
SMIM29, SGK1, ITM2C, TSPAN4, PRKACB, SMAD3, OSER1, BTRC, GIMAP8, FYN, BRWD1, VAV3, NCOA6, RORA, RIMS1, TBR1, RIGI, CTCF, CHD3, DDX17, PCOLCE, BRSK2, CSDE1, ZNF91, EP400,
TXNIP, PLA1A, ZBTB18, ILF2, SMURF1, JPH3, QRICH1, GRIA2, GBP1, ZNF253, ZNF83, GIGYF1, ZNF146, COLEC11, RNF38, TRAF3, POLR1G, AGO2, KIF21A, ZNF420, SGK3, FOS, CSNK1E, ZNF528, ZNF529,
ZNF439, PHF21A, CHD6, ITGA6, ZNF331, JUN, TTK, PRKDC, ETS1, POPDC1, PRKCA, ZMYND11, NIBAN1, DPYSL2, GRB2, ZNF566, PRNP, CDK6, AHDC1, KLF6, FDFT1, GSK3B, LRIG1, EPRS1, STAM,
TAF4, AURKB, ZNF700, TGFBR3, ACHE, TGFBR1, HOOK2, MDM2, ABR, GNPDA1, ZNF493, HNRNPU, FBH1, TRIM33, CRYZ, B3GNT2, NFXL1, PGF, OR52M1, TRIP12, RAPGEF4, SYTL2, PPM1D, ZNF226, GBP3,
GBP2, PCDHB16, ZNF300, ZNF92, ZNF680, SLC35A1, ZNF573, MYCBP2, STAT1, STXBP1, DOT1L, BRCA2, NRXN1, ABCB1, ZNF585A, DST, ITPR1, PSD3, DDX3X, METAP2, ZNF268, TMEM39B, MAPK3, CDC42BPB, PTPRM,
NR3C1, KLHL14, MERTK, PLPP6, AKAP9, PRKCB, ZNF292, ARRDC4, CHEK1, ARID5B, ZNF480, ZNF85, CTDSP2, NFIA, BMAL1, ZBTB20, SMARCA2, FGFR3, PALLD, SARM1, PTK7, TTC14, KLF4, TIA1, SAMD9L,
ZNF558, PCF11, ZNF84, ARHGAP42, ZNF426, GDF15, PDPK1, CTSB, PIGU, HOOK1, ANTXR2, MTUS1, MEF2C, MBNL1, RPS6KA3, LAMB1, ZNF606, ZNF136, VLDLR, TSC1, SNCA, SMAD4, ZNF567, RBM39, CYP21A2,
PTBP2, EPHB2, AUTS2, ADM, COCH, SETBP1, MATR3, ZNF626, MYADM, SYT1, BCLAF1, ID2, DLGAP5, MYC, SUFU, ZNF227, ZNF708, NUCKS1, ATP1A1, ID3, XAF1, SATB1

Transcription factor: ZNF559 (zinc finger protein 559)
